cell body membrane
Homo sapiens, Harmonizome dataset GO Cellular Component Annotations 2015

The plasma membrane of a cell that bears surface projections such as axons, dendrites, cilia, or flagella, excluding the plasma membrane on cell projections. (Gene Ontology, GO_0044298)

Link: http://amigo.geneontology.org/amigo/term/GO:0044298
Set type: cellular component

Genes (12):
CADM2, CX3CR1, DAB2IP, GABRA5, KCNA2, KCNB1, KCNC1, KCNC2, KCNC3, KCND2, SLC4A8, TACR3
